# vesicle transport along microtubule (GO:0047496)

Organism: Danio rerio
Source: FishEnrichr library GO Biological Process 2018
Set type: genes annotated to a Gene Ontology biological process

Genes (9):
bicdl1, kif23, nde1, ndel1a, ndel1b, pafah1b1a, pafah1b1b, si:dkey-28e7, trak2
